Organism: Homo sapiens
Source: ChEA3 tissue library, brain
Content: genes co-expressed with the factor in samples of this tissue

Co-expressed genes (300):
NMNAT1P4 TAS1R2 ASH1L PTGDR RP11-114M5.1 OR51H1 HSPA9 BRAP CTD-2542C24.14 NDUFA9P1 EEF1A1P39 RP11-145A3.4 LGALS2 RP11-169K19.1 CTD-2165H16.3 CIMAP1A ZNF561 BNIP3P40 DCAF16 AC011406.2 DCUN1D2 RSL24D1P8 PURB NLRX1 OCLN
ANKS1A TRMT10A CTB-50L17.2 TNPO1P1 WDFY1 TTL ZBBX FMR1 AC016577.1 SULT1A1 DAGLB BRAF MIDEAS SLC12A1 SLC35F5 RUMY2 ATF2 B3GALT2 STAM2 IPO5P1 HOOK1 AKAP8 PLCXD2 SH2B3 MAP4K3
RPL35AP23 CFAP43 FBXO28 MTND4P26 RP11-119H12.1 TMEM243 SLC25A6P3 KLHL24 POM121L7P ANGPT4 GRHL1 LDLRAD1 PAK5 YOD1 KATNAL1 RP11-678L1.1 YY1AP1 SLC7A6OS HSP90AA1 TIMM23B ZNF407 AC005086.2 TSACC RP11-364B6.2 TRIM61
TBC1D15 RB1CC1 NFKB1 MAP4K5 GOLGA8R HECTD1 RP4-814D15.2 ALDH3A2 ZNF433 WDFY3 ANK2 OLR1 ZNF600 NBEA MAN1A1 SORBS1 WDR47 TRIM2 ATP13A3 ZYG11B RAPGEF2 CLASP2 CDKL5 CSRNP3 TRIP12
TAOK1 MCC HSPH1 SMAD4 HERC1 MAP2 FRY NOSTRIN ZNF280D SDHAP3 RPL23AP58 AKT3 SACS SKAP1 LPGAT1 AKAP11 UBR3 ZDBF2 H2BW2 PROX2 MUM1 KIF5C DYNC1H1 KIF1B SMG1
MFN1 RELCH FUT9 FZD3 ARHGEF12 BTF3L4 AHI1 MCF2L2 NRXN1 SLC7A14 KIF5B BLTP1 DDX6 RP3-403A15.5 NCKAP1 CACNA2D1 MBNL2 NF1 RP11-22B23.1 PJA2 KIDINS220 BMPR2 BIRC6 RABGAP1L ZNF483
KICS2 SHC4 TRIM31 ACSM2A SLF1 GGTLC2 ADGRL3 CPEB4 MYO5A RLIM SLMAP MACF1 FRRS1L DELEC1 CC2D2B GUCY1A2 CEP170 AFF4 DYNC2H1 RALGAPA1 AL023806.1 PGAP1 ATP8A1 EXOC6 UBR4
TMOD2 UBR5 SPTBN1 PDE4DIP SPRED1 VPS13C ENTPD4 SULT1C4 AKAP12 ATP9A RALGPS1 PCNX1 ARHGAP5 REPS2 NANOGNB RFX3 DST MYCBP2 LONRF2 ALKBH8 ABCA5 USP33 VPS13D CHD6 CUL4A
EPS15 SPTAN1 CYB561A3 CHD9 MYO18B RPS20P15 PTPN4 NPEPPS SGIP1 ZNHIT6 GSK3B PHB1P12 NR2C2 ZCCHC7 SLC8A1 CHL1 KALRN FAT3 VCPIP1 USP9X DGKI EEPD1 PIK3C2G ASTN2 DMXL2
PLEKHF2 ARHGAP21 LMBRD1 NCR3LG1 ZNF286A STXBP5 PSD3 MAGI2 HIPK3 SECISBP2L CCSAP CACNA1E SBF2 MATR3 CYLC2 FEM1B LSAMP LRRC37BP1 CLIP4 SERPINB10 SLC2A5 ATP9B DNAH7 SLC5A3 LRRTM2
LRP1B WDR17 ZNF454 HTN3 ARMC8 XKR4 MYORG CTNNB1 NR1D2 LMBRD2 ANKRD36BP2 LRRC7 CNTN1 SERINC1 KMT2C DDX43 SAMD12 HECW2 TMEM177 DGKG RMDN2 SYT16 MYO9A EPHA6 RAB3C
LONRF3 CACNB4 GRIA2 ARHGEF9 CAMSAP2 MRTFB ADGRB3 KCNAB1 DCLK1 RP1-76C18.1 UHRF2 DDHD2 RUNDC3B APOL4 TNIK SPAG9 FAM169A BLOC1S6 GRIK2 ARFGEF3 HECTD4 PEG3 GRIN2B KPNA5 ERVW-1

Transcription factor: NCOA2 (nuclear receptor coactivator 2)
